SNS-032
Homo sapiens, Probes & Drugs

Targets (102):
- AURKA (aurora kinase A): biochemical pActivity 5.13
- AURKC (aurora kinase C): biochemical pActivity 5.3
- BRAF (B-Raf proto-oncogene, serine/threonine kinase): biochemical pActivity 5.84
- BRSK2 (BR serine/threonine kinase 2): biochemical pActivity 5.25
- CAMKK2 (calcium/calmodulin dependent protein kinase kinase 2): biochemical pActivity 5.37
- CASK (calcium/calmodulin dependent serine protein kinase): biochemical pActivity 6.52
- CCNA1 (cyclin A1): cellular pActivity 7.68
- CCNA2 (cyclin A2): biochemical pActivity 7.28; cellular pActivity 7.42
- CCNB1 (cyclin B1): biochemical pActivity 6.32; cellular pActivity 6.32
- CCNB2 (cyclin B2): biochemical pActivity 6.32
- CCNB3 (cyclin B3): biochemical pActivity 6.32
- CCND1 (cyclin D1): biochemical pActivity 6.24; cellular pActivity 6.03
- CCND2 (cyclin D2): biochemical pActivity 6.03
- CCND3 (cyclin D3): biochemical pActivity 5.47
- CCNE1 (cyclin E1): biochemical pActivity 7.32
- CCNE2 (cyclin E2): biochemical pActivity 7.32
- CCNH (cyclin H): biochemical pActivity 7.21
- CCNT1 (cyclin T1): biochemical pActivity 8.4; cellular pActivity 8.4
- CDK1 (cyclin dependent kinase 1): inhibitor; biochemical pActivity 6.32
- CDK11A (cyclin dependent kinase 11A): biochemical pActivity 7.32
- CDK11B (cyclin dependent kinase 11B): biochemical pActivity 7.01
- CDK12 (cyclin dependent kinase 12): biochemical pActivity 6.78
- CDK13 (cyclin dependent kinase 13): biochemical pActivity 7.04
- CDK14 (cyclin dependent kinase 14): biochemical pActivity 6.16
- CDK15 (cyclin dependent kinase 15): biochemical pActivity 6.13
- CDK16 (cyclin dependent kinase 16): biochemical pActivity 8.15
- CDK17 (cyclin dependent kinase 17): biochemical pActivity 7.89
- CDK18 (cyclin dependent kinase 18): biochemical pActivity 7.36
- CDK19 (cyclin dependent kinase 19): biochemical pActivity 6.02
- CDK2 (cyclin dependent kinase 2): biochemical pActivity 7.28; cellular pActivity 7.42
- CDK3 (cyclin dependent kinase 3): biochemical pActivity 7.25
- CDK4 (cyclin dependent kinase 4): inhibitor; biochemical pActivity 6.03
- CDK5 (cyclin dependent kinase 5): biochemical pActivity 6.47; cellular pActivity 6.47
- CDK5R1 (cyclin dependent kinase 5 regulatory subunit 1): biochemical pActivity 6.47; cellular pActivity 6.47
- CDK6 (cyclin dependent kinase 6): biochemical pActivity 5.47
- CDK7 (cyclin dependent kinase 7): inhibitor; biochemical pActivity 7.21; cellular pActivity 6.64
- CDK8 (cyclin dependent kinase 8): biochemical pActivity 5.92
- CDK9 (cyclin dependent kinase 9): inhibitor; biochemical pActivity 8.4; cellular pActivity 6.34
- CDKL2 (cyclin dependent kinase like 2): biochemical pActivity 7.39
- CDKL3 (cyclin dependent kinase like 3): biochemical pActivity 5.85
- CDKL5 (cyclin dependent kinase like 5): biochemical pActivity 8.77
- CILK1 (ciliogenesis associated kinase 1): biochemical pActivity 6.82
- CIT (citron rho-interacting serine/threonine kinase): biochemical pActivity 5.41
- CLK1 (CDC like kinase 1): biochemical pActivity 6.39
- CLK2 (CDC like kinase 2): biochemical pActivity 5.96
- CLK4 (CDC like kinase 4): biochemical pActivity 6.1
- COQ8B (coenzyme Q8B): biochemical pActivity 5.54
- CSNK1A1 (casein kinase 1 alpha 1): biochemical pActivity 6.0
- CSNK1D (casein kinase 1 delta): biochemical pActivity 5.75
- CSNK1E (casein kinase 1 epsilon): biochemical pActivity 6.02
- DCLK1 (doublecortin like kinase 1): biochemical pActivity 5.8
- DCLK2 (doublecortin like kinase 2): biochemical pActivity 6.0
- DCLK3 (doublecortin like kinase 3): biochemical pActivity 5.8
- DYRK1A (dual specificity tyrosine phosphorylation regulated kinase 1A): biochemical pActivity 5.8
- DYRK1B (dual specificity tyrosine phosphorylation regulated kinase 1B): biochemical pActivity 6.7
- DYRK2 (dual specificity tyrosine phosphorylation regulated kinase 2): biochemical pActivity 5.77
- ERCC2 (ERCC excision repair 2, TFIIH core complex helicase subunit): biochemical pActivity 5.96
- FLT1 (fms related receptor tyrosine kinase 1): biochemical pActivity 5.0
- FLT3 (fms related receptor tyrosine kinase 3): biochemical pActivity 5.13
- GAK (cyclin G associated kinase): biochemical pActivity 5.75
- GSK3A (glycogen synthase kinase 3 alpha): biochemical pActivity 7.22
- GSK3B (glycogen synthase kinase 3 beta): biochemical pActivity 6.6
- HIPK1 (homeodomain interacting protein kinase 1): biochemical pActivity 5.77
- HIPK2 (homeodomain interacting protein kinase 2): biochemical pActivity 5.82
- HIPK3 (homeodomain interacting protein kinase 3): biochemical pActivity 5.7
- IRAK3 (interleukin 1 receptor associated kinase 3): biochemical pActivity 5.54
- MAK (male germ cell associated kinase): biochemical pActivity 5.64
- MAP3K7 (mitogen-activated protein kinase kinase kinase 7): biochemical pActivity 5.85
- MAPK10 (mitogen-activated protein kinase 10): biochemical pActivity 5.23
- MAPK15 (mitogen-activated protein kinase 15): biochemical pActivity 6.92
- MAPK4 (mitogen-activated protein kinase 4): biochemical pActivity 5.39
- MAPK6 (mitogen-activated protein kinase 6): biochemical pActivity 6.3
- MAPK7 (mitogen-activated protein kinase 7): biochemical pActivity 6.19
- MAST1 (microtubule associated serine/threonine kinase 1): biochemical pActivity 5.21
- MELK (maternal embryonic leucine zipper kinase): biochemical pActivity 5.25
- MET (MET proto-oncogene, receptor tyrosine kinase): biochemical pActivity 5.78
- MKNK1 (MAPK interacting serine/threonine kinase 1): biochemical pActivity 5.42
- MKNK2 (MAPK interacting serine/threonine kinase 2): biochemical pActivity 5.37
- MNAT1 (MNAT1 component of CDK activating kinase): biochemical pActivity 6.96; cellular pActivity 7.21
- MYLK (myosin light chain kinase): biochemical pActivity 5.77
- MYLK2 (myosin light chain kinase 2): biochemical pActivity 6.01
- MYLK3 (myosin light chain kinase 3): biochemical pActivity 5.77
- MYLK4 (myosin light chain kinase family member 4): biochemical pActivity 5.62
- NR1I3 (nuclear receptor subfamily 1 group I member 3): biochemical pActivity 4.29
- NUAK2 (NUAK family kinase 2): biochemical pActivity 5.77
- PAK3 (p21 (RAC1) activated kinase 3): biochemical pActivity 5.46
- PHKG1 (phosphorylase kinase catalytic subunit gamma 1): biochemical pActivity 5.42
- PHKG2 (phosphorylase kinase catalytic subunit gamma 2): biochemical pActivity 6.34
- PRKAA1 (protein kinase AMP-activated catalytic subunit alpha 1): biochemical pActivity 5.09
- PRKD1 (protein kinase D1): biochemical pActivity 5.92
- PRKD2 (protein kinase D2): biochemical pActivity 5.41
- PRKD3 (protein kinase D3): biochemical pActivity 5.96
- RIOK2 (RIO kinase 2): biochemical pActivity 5.82
- RPS6KA5 (ribosomal protein S6 kinase A5): biochemical pActivity 5.05
- STK17A (serine/threonine kinase 17a): biochemical pActivity 6.36
- STK36 (serine/threonine kinase 36): biochemical pActivity 6.58
- STRADA (STE20 related adaptor alpha): biochemical pActivity 5.55
- TAOK1 (TAO kinase 1): biochemical pActivity 5.99
- TAOK2 (TAO kinase 2): biochemical pActivity 5.75
- TAOK3 (TAO kinase 3): biochemical pActivity 6.21
- TGFBR2 (transforming growth factor beta receptor 2): biochemical pActivity 5.62
- ULK1 (unc-51 like autophagy activating kinase 1): biochemical pActivity 5.55
